Disease: Urban Schosser Spohn Syndrome
Species: Rattus norvegicus
Database: Rat Genome Database disease ontology annotations
Identifier: DOID:9000038
Synonyms: Hereditary mucoepithelial dysplasia; HMD
Parent terms: is a keratosis; is a syndrome; is a Skin Abnormalities; is a alopecia
Evidence codes: ISO sequence orthology

Genes annotated directly (1):
- Srebf1 (sterol regulatory element binding transcription factor 1): ISO from OMIM; ISO from ClinVar PMID:25741868
